Organism: Caenorhabditis elegans
Source: WormEnrichr library GO Biological Process AutoRIF Predicted zscore
Set type: genes predicted for the term from their co-expression with genes already linked to it

Genes (200):
acy-3, aex-3, afd-1, ajm-1, alg-1, apa-2, apb-1, apl-1, asd-2, atf-2, atgp-1, attf-4, B0198.3, B0353.1, bam-2, bed-2, bicd-1, blmp-1, C02B10.3, C05A9.2, C06B8.7, C06E7.4, C11E4.6, C16H3.3, C17H11.6,
C34C12.6, C34F6.10, cbp-1, cdh-1, cdh-5, cdh-9, ceh-20, chd-7, chtb-1, chts-1, clc-8, col-76, crb-1, cutl-28, ddr-1, ddr-2, deb-1, dep-1, dex-1, dgn-1, din-1, dip-2, dlg-1, dnbp-1, dpy-21,
dsh-1, dys-1, ebax-1, efn-2, egl-19, egl-30, egl-44, ephx-1, exc-7, F07C6.4, F10G8.8, F11D5.1, F14B4.1, F14B8.5, F26A10.2, F26F12.3, F33G12.6, F43B10.1, F46H5.4, F52G3.1, F53B3.5, F57A8.1, F57G12.1, fdgt-1, fln-2,
fmil-1, frm-2, frm-5.1, frm-7, ftt-2, gei-13, gid-2, gldi-9, gly-6, gpb-1, grdn-1, hda-4, hif-1, hlb-1, hlh-30, hmr-1, hpk-1, hum-4, igcm-1, inx-5, jac-1, jmjd-3.1, jph-1, K09F5.6, kin-20,
kpc-1, ldb-1, let-4, let-526, lin-17, lin-59, lit-1, lrch-1, lron-11, ltd-1, madd-2, mig-10, mig-15, mig-38, mig-6, miz-1, myrf-2, ncam-1, nhr-41, nlr-1, noah-1, noah-2, nsy-1, nsy-4, osg-1,
pan-1, par-1, peb-1, pes-4, pha-4, plx-2, pptr-1, prmn-1, pry-1, ptp-1, ptp-3, ptrn-1, R03H10.2, R04E5.8, rga-9, rgl-1, rho-1, rig-1, rsf-1, scd-1, sdn-1, sdpn-1, sec-16A.2, set-19, shn-1,
slo-1, sma-9, smp-1, snf-1, spc-1, sup-12, sup-37, syd-2, syd-9, syg-1, syg-2, sym-1, sym-2, T19C4.1, T28D6.4, tag-278, ten-1, tln-1, tmc-2, tmem-184, toca-1, toe-4, tsp-14, ttx-1, ttyh-1,
tub-2, uig-1, unc-112, unc-33, unc-44, unc-53, unc-6, unc-70, unc-73, unc-83, vab-3, W01C8.5, W03G11.4, W06H8.6, wdr-62, Y39G10AR.11, Y64G10A.7, Y65B4BL.1, Y75B8A.6, zag-1, ZC190.4, zfh-2, zfp-1, ZK287.1, zoo-1

Gene set: regulation of development, heterochronic (GO:0040034)
